Phenotype: chemical compound accumulation: normal (1-phosphatidyl-1D-myo-inositol 4-phosphate)
Species: Saccharomyces cerevisiae S288C
Database: Saccharomyces Genome Database phenotype annotations
Parent terms: is a chemical compound accumulation: normal

Genes whose perturbation gives this phenotype (1):
- LSB6 (1-phosphatidylinositol 4-kinase LSB6): null, classical genetics PMID:12361950; overexpression, classical genetics PMID:12361950
